Organism: Mus musculus
Source: Mouse Genome Informatics, Mammalian Phenotype annotations of single-gene genotypes

Genes whose perturbation gives this phenotype (260):
- 1700016L21Rik: 1700016L21Rik<Tg(Itgax-HBEGF/EGFP)57Lan>/0 PMID:22367054
- Ace2: Ace2<tm1Pngr>/Ace2<tm1Pngr> PMID:31645418; Ace2<tm1Pngr>/Y PMID:31645418
- Adamdec1: Adamdec1<tm1Dgen>/Adamdec1<tm1Dgen> PMID:27226416
- Adamts13 (ADAM metallopeptidase with thrombospondin type 1 motif 13): Adamts13<tm1Dgi>/Adamts13<tm1Dgi> PMID:16200209
- Adcyap1r1: Adcyap1r1<tm1Bbt>/Adcyap1r1<tm1Bbt> PMID:11792830
- Adh5: Adh5<tm1Stam>/Adh5<tm1Stam> PMID:14980227
- Ahr: Ahr<tm1Bra>/Ahr<tm1Bra> PMID:17322371
- Aicda (activation-induced cytidine deaminase): Aicda<tm2.1Hon>/Aicda<tm2.1Hon> PMID:21258321
- Aim2: Aim2<Gt(CSG445)Byg>/Aim2<Gt(CSG445)Byg> PMID:20351692; Aim2<tm1.1Vmd>/Aim2<tm1.1Vmd> PMID:20457908; Aim2<tm1Ktak>/Aim2<tm1Ktak> PMID:22695634
- Ank1: Ank1<ity16>/Ank1<ity16> PMID:23390527; Ank1<ity16>/Ank1<+> PMID:23390527
- Asgr1: Asgr1<tm1Sau>/Asgr1<tm1Sau> PMID:18488037
- Asgr2: Asgr2<tm1Her>/Asgr2<tm1Her> PMID:18488037
- Ash1l: Ash1l<Tn(pb-Act-RFP)1.AF0-180T25Zhu>/Ash1l<Tn(pb-Act-RFP)1.AF0-180T25Zhu> PMID:24012418
- Atf2: Atf2<tm1Glm>/Atf2<tm1Glm> PMID:8538792
- Atg16l1: Atg16l1<tm1.1Mvlc>/Atg16l1<tm1.1Mvlc> PMID:24553140
- AW112010: AW112010<em2Flv>/AW112010<em2Flv> PMID:30542152
- Bcl10: Bcl10<tm1Swm>/Bcl10<tm1Swm> PMID:12910267
- Bcl3 (B cell leukemia/lymphoma 3): Bcl3<tm1Ver>/Bcl3<tm1Ver> PMID:9009202; Bcl3<tm1Rsch>/Bcl3<tm1Rsch> PMID:16148099
- Bcl6: Bcl6<tm1Rdf>/Bcl6<tm1Rdf> PMID:9171827; Bcl6<tm2Rdf>/Bcl6<tm2Rdf> PMID:9171827
- Bpifa1: Bpifa1<tm1(KOMP)Vlcg>/Bpifa1<tm1(KOMP)Vlcg> PMID:21514430; Bpifa1<m1Ingm>/Bpifa1<m1Ingm> PMID:23499554
- C1qa: C1qa<tm1Mjw>/C1qa<tm1Mjw> PMID:12794146
- C3: C3<tm1Crr>/C3<tm1Crr> PMID:8524789; C3<tm1Hrc>/C3<tm1Hrc> PMID:10408374; C3<tm1Crr>/C3<tm1Crr> PMID:15980239
- C5ar1: C5ar1<tm1Cge>/C5ar1<tm1Cge> PMID:8779720
- Ca2: Car2<tm1(KOMP)Vlcg>/Car2<tm1(KOMP)Vlcg> PMID:25143453
- Camp: Camp<tm1Rlg>/Camp<tm1Rlg> PMID:11719807; Camp<tm1Rlg>/Camp<+> PMID:11719807; Camp<tm1Rlg>/Camp<tm1Rlg> PMID:16751768
- Capg: Capg<tm1Djk>/Capg<tm1Djk> PMID:14573680
- Card9: Card9<tm1Xlin>/Card9<tm1Xlin> PMID:17187069; Card9<tm1Tks>/Card9<tm1Tks> PMID:17486093
- Cav1: Cav1<tm1Mls>/Cav1<tm1Mls> PMID:16982844
- Cblif: Cblif<tm1a(KOMP)Wtsi>/Cblif<tm1a(KOMP)Wtsi> PMID:27329747
- Cby1: Cby1<tm1Ktkm>/Cby1<tm1Ktkm> PMID:19364920
- Ccr2: Ccr2<tm1Brv>/Ccr2<tm1Brv> PMID:9362535
- Ccr5: Ccr5<tm1Brv>/Ccr5<tm1Brv> PMID:9558111
- Cd1d1: Cd1d1<tm1.2Aben>/Cd1d1<tm1.2Aben> PMID:21921158
- Cd209b: Cd209b<tm1Anjm>/Cd209b<tm1Anjm> PMID:15583012; Cd209b<tm1.1Cfg>/Cd209b<tm1.1Cfg> PMID:31998663
- Cd209d: Cd209d<tm1.1Cfg>/Cd209d<tm1.1Cfg> PMID:19770268
- Cd274 (CD274 antigen): Cd274<tm1Lpc>/Cd274<tm1Lpc> PMID:20639491
- Cd36: Cd36<obl>/Cd36<obl> PMID:15690042
- Cd40: Cd40<tm1Kik>/Cd40<tm1Kik> PMID:14670300
- Cd47: Cd47<tm1Fpl>/Cd47<tm1Fpl> PMID:8864123; Cd47<tm1Fpl>/Cd47<tm1Fpl> PMID:18453616
- Cd5l: Cd5l<tm1Nto>/Cd5l<tm1Nto> PMID:12598318
- Cd82 (CD82 antigen): Cd82<tm1Kjbr>/Cd82<tm1Kjbr> PMID:35754722
- Cdh1: Cdh1<tm1Mlec>/Cdh1<tm1Mlec> PMID:18806773
- Cebpb: Cebpb<tm1Kish>/Cebpb<tm1Kish> PMID:7530603; Cebpb<tm1Aki>/Cebpb<tm1Aki> PMID:17911624
- Cebpe: Cebpe<tm1Kgx>/Cebpe<tm1Kgx> PMID:9371821
- Cerk: Cerk<tm1Fbor>/Cerk<tm1Fbor> PMID:18292572
- Cfb: Cfb<tm1Mbo>/Cfb<tm1Mbo> PMID:12794146
- Cfd (complement factor D): Cfd<tm1Yxu>/Cfd<tm1Yxu> PMID:15585877
- Cftr: Cftr<tm1Hgu>/Cftr<tm1Hgu> PMID:7540910
- Chrna3: Chrna3<tm1Bay>/Chrna3<tm1Bay> PMID:10318955
- Clec12a: Clec12a<tm1Gdb>/Clec12a<tm1Gdb> PMID:26095365
- Clec4b1: Clec4b1<em#Tsak>/Clec4b1<em#Tsak> PMID:27887882
- Clec4d: Clec4d<tm1.1Cfg>/Clec4d<tm1.1Cfg> PMID:23709686
- Clic4: Clic4<tm1.1Aidi>/Clic4<tm1.1Aidi> PMID:21469130
- Coq6: Coq6<em1Shcm>/Coq6<em1Shcm> PMID:39496954
- Cr2: Cr2<tm1Tft>/Cr2<tm1Tft> PMID:12479818; Cr2<tm1Hmo>/Cr2<tm1Hmo> PMID:15585877
- Crtam: Crtam<tm1Achn>/Crtam<tm1Achn> PMID:18329370
- Csf2: Csf2<tm1Ard>/Csf2<tm1Ard> PMID:8202532
- Csf3: Csf3<tm1Ard>/Csf3<tm1Ard> PMID:7521686
- Cux1: Cux1<tm2Ejn>/Cux1<tm2Ejn> PMID:11839809
- Cxcl15: Cxcl15<tm1Lira>/Cxcl15<tm1Lira> PMID:11207292
- Cxcr2: Cxcr2<tm1Mwm>/Cxcr2<tm1Mwm> PMID:11069247
- Cyba (cytochrome b-245, alpha polypeptide): Cyba<nmf333>/Cyba<nmf333> PMID:18292807
- Cybb: Cybb<tm1Din>/Y PMID:7719350
- Dapp1: Dapp1<Gt(OST111213)Lex>/Dapp1<Gt(OST111213)Lex> PMID:14588241
- Dclre1a: Dclre1a<tm1Rleg>/Dclre1a<tm1Rleg> PMID:16260620
- Defb1: Defb1<tm1Jmw>/Defb1<tm1Jmw> PMID:12010999; Defb1<tm1Jmw>/Defb1<+> PMID:12010999
- Defb3: Defb3<tm1Lex>/Defb3<tm1Lex> PMID:21115716
- Dmp1: Dmp1<tm1Mis>/Dmp1<tm1Mis> PMID:18573980
- Dusp1: Dusp1<tm1Brv>/Dusp1<tm1Brv> PMID:20483921
- E2f4: E2f4<tm1Lees>/E2f4<tm1Lees> PMID:10983976
- Elane: Elane<tm1Sds>/Elane<tm1Sds> PMID:9585238
- exf: exf/exf PMID:131843
- Fas (Fas cell surface death receptor): Fas<lpr>/Fas<lpr> PMID:15980239; Fas<lpr>/Fas<lpr> PMID:9820556
- Fasl: Fasl<gld>/Fasl<gld> PMID:15980239
- Fbxo7: Fbxo7<tm1a(EUCOMM)Wtsi>/Fbxo7<tm1a(EUCOMM)Wtsi> PMID:30840666
- Fcgr1: Fcgr1<tm1Jsv>/Fcgr1<tm1Jsv> PMID:11911824
- Fcmr (Fc fragment of IgM receptor): Fcmr<tm1Mak>/Fcmr<tm1Mak> PMID:23359703
- Fcna: Fcna<tm1Tefu>/Fcna<tm1Tefu> PMID:23150716
- Fcnb: Fcnb<tm1Tefu>/Fcnb<tm1Tefu> PMID:23150716
- Fes: Fes<tm1Mcs>/Fes<tm1Mcs> PMID:11021537
- Fgg: Fgg<tm2Jld>/Fgg<tm2Jld> PMID:15173886
- Fos: Fos<tm1Wag>/Fos<tm1Wag> PMID:17178788
- Fpr1: Fpr1<tm1Gao>/Fpr1<tm1Gao> PMID:9989980
- G6pc3 (glucose 6 phosphatase, catalytic, 3): G6pc3<tm1Jyc>/G6pc3<tm1Jyc> PMID:17318259
- Gbp2b: Gbp2b<tm1Tigm>/Gbp2b<tm1Tigm> PMID:21551061
- Gbp5: Gbp5<tm1Tigm>/Gbp5<tm1Tigm> PMID:22461501
- Gbp7: Gbp7<tm1Ddgd>/Gbp7<tm1Ddgd> PMID:31964735
- Gkn2 (gastrokine 2): Gkn2<tm1.1(KOMP)Vlcg>/Gkn2<tm1.1(KOMP)Vlcg> PMID:26974160
- Gpc3: Gpc3<tm1Fil>/Y PMID:10402475; Gpc3<tm1Fil>/Gpc3<tm1Fil> PMID:10402475
- Gpr15: Gpr15<tm1.1Litt>/Gpr15<tm1.1Litt> PMID:23661644
- Gpr18: Gpr18<tm1Lex>/Gpr18<tm1Lex> PMID:26195725
- Gpr31b: Gpr31b<tm1Ktak>/Gpr31b<tm1Ktak> PMID:30675063
- Grn (granulin): Grn<tm1.1Aidi>/Grn<tm1.1Aidi> PMID:20026663
- Gsdma: Gsdma<em1Cya>/Gsdma<em1Cya> PMID:35110732
- Gsta4: Gsta4<tm1Pzim>/Gsta4<tm1Pzim> PMID:14761685; Gsta4<tm1Pzim>/Gsta4<+> PMID:14761685
- H2: H2<dlAb1-Ea>/H2<dlAb1-Ea> PMID:17562770
- H2-DMa: H2-DMa<tm1Luc>/H2-DMa<tm1Luc> PMID:9551884
- H2-M3: H2-M3<tm1Crw>/H2-M3<tm1Crw> PMID:16476767
- H2-T23: H2-T23<tm1Cant>/H2-T23<tm1Cant> PMID:15098030
- Hc: Hc<0>/Hc<0> PMID:9367154
- Hnrnpd: Hnrnpd<tm1Rjsc>/Hnrnpd<tm1Rjsc> PMID:17085481
- Hps5: Hps5<ru2-Btlr>/Hps5<ru2-Btlr>
- Hrh1: Hrh1<Bphs-s>/Hrh1<Bphs-s> PMID:12142541; Hrh1<Bphs-r>/Hrh1<Bphs-s> PMID:12142541
- Hsf1: Hsf1<tm1Ijb>/Hsf1<tm1Ijb> PMID:10545106
- Ifne: Ifne<tm1.2Pjh>/Ifne<tm1.2Pjh> PMID:23449591
- Ifng: Ifng<tm1Ts>/Ifng<tm1Ts> PMID:8456300; Ifng<tm1Ts>/Ifng<tm1Ts> PMID:7504064; Ifng<tm1Ts>/Ifng<tm1Ts> PMID:9531602; 1 more
- Ifngr1: Ifngr1<tm1Agt>/Ifngr1<tm1Agt> PMID:21709234; Ifngr1<tm1Agt>/Ifngr1<tm1Agt> PMID:8456301; Ifngr1<tm1.2Rds>/Ifngr1<tm1.2Rds> PMID:24048899
- Ifngr2: Ifngr2<tm1Pbro>/Ifngr2<tm1Pbro> PMID:9653170
- Igh-8: Igh-8<tm1Schr>/Igh-8<tm1Schr> PMID:11907102
- Igh-V: Igh-V<tm1Jjk>/Igh-V<tm1Jjk> PMID:10811914
- Ikzf1: Ikzf1<tm1Kge>/Ikzf1<tm1Kge> PMID:7923373
- Il10: Il10<tm1.1Roer>/Il10<tm1.1Roer> PMID:15534372
- Il12b: Il12b<tm1Jm>/Il12b<tm1Jm> PMID:17351619
- Il17a: Il17a<tm1Yiw>/Il17a<tm1Yiw> PMID:19144317
- Il17b: Il17b<Gt(371C12)Cmhd>/Il17b<Gt(371C12)Cmhd> PMID:25888259
- Il17f: Il17f<tm1Yiw>/Il17f<tm1Yiw> PMID:19144317
- Il17re: Il17re<tm1Sdl>/Il17re<tm1Sdl> PMID:21993849
- Il18: Il18<tm1Liew>/Il18<tm1Liew> PMID:10453027; Il18<tm1Aki>/Il18<tm1Aki> PMID:16861683; Il18<tm1Aki>/Il18<tm1Aki> PMID:17664259
- Il1b: Il1b<tm1Dch>/Il1b<tm1Dch> PMID:16861683
- Il1r1: Il1r1<tm1Imx>/Il1r1<tm1Imx> PMID:10595943; Il1r1<tm1Roml>/Il1r1<tm1Roml> PMID:9278338; Il1r1<tm1Imx>/Il1r1<tm1Imx> PMID:11994477
- Il23a: Il23a<tm1Ngh>/Il23a<tm1Ngh> PMID:17351619
- Il27ra: Il27ra<tm1Mak>/Il27ra<tm1Mak> PMID:11672539
- Il36g: Il36g<tm1Lex>/Il36g<tm1Lex> PMID:28176791
- Il6 (interleukin 6): Il6<tm1Kopf>/Il6<tm1Kopf> PMID:8127368; Il6<tm1Mur>/Il6<tm1Mur> PMID:7768607
- Inava: Inava<tm1.1Itl>/Inava<tm1.1Itl> PMID:29420262
- Irak4: Irak4<tm1Yeh>/Irak4<tm1Yeh> PMID:11923871
- Irf4: Irf4<tm1Mak>/Irf4<tm1Mak> PMID:12189207; Irf4<tm1Mak>/Irf4<tm1Mak> PMID:12502720
- Irgm1: Irgm1<tm1Gat>/Irgm1<tm1Gat> PMID:11457893
- Itgad: Itgad<tm1.1Zimm>/Itgad<tm1.1Zimm> PMID:18097061
- Itgam (integrin alpha M): Itgam<tm1Bll>/Itgam<tm1Bll> PMID:15585877
- Itgax: Itgax<tm1Bll>/Itgax<tm1Bll> PMID:15585877
- Itgb2: Itgb2<tm2Bay>/Itgb2<tm2Bay> PMID:9653089
- Jak3 (Janus kinase 3): Jak3<M1Pgrs>/Jak3<M1Pgrs> PMID:22363534
- Jam3: Jam3<tm1Rha>/Jam3<tm1Rha> PMID:17455169
- Jchain (immunoglobulin joining chain): Jchain<tm3Tl>/Jchain<tm3Tl> PMID:10395687; Jchain<tm3Tl>/Jchain<+> PMID:10395687
- Jdp2 (Jun dimerization protein 2): Jdp2<tm1Aki>/Jdp2<tm1Aki> PMID:23200825
- Kif1c: Kif1c<Ltxs1>/Kif1c<Ltxs1> PMID:9720874; Kif1c<Ltxs1>/Kif1c<+> PMID:9720874
- Kmt2e: Kmt2e<tm1Apa>/Kmt2e<tm1Apa> PMID:18854576
- Kptn: Kptn<tm1a(EUCOMM)Wtsi>/Kptn<tm1a(EUCOMM)Wtsi> PMID:23870131
- Lao1: Lao1<tm1Oka>/Lao1<tm1Oka> PMID:19276171
- Lbp (lipopolysaccharide binding protein): Lbp<tm1Jack>/Lbp<tm1Jack> PMID:9338787
- Lcn2: Lcn2<tm1Aade>/Lcn2<tm1Aade> PMID:15531878; Lcn2<tm1Mak>/Lcn2<tm1Mak> PMID:16446425
- Lcp1 (lymphocyte cytosolic protein 1): Lcp1<tm1Erjb>/Lcp1<tm1Erjb> PMID:12871642
- Lgals3: Lgals3<tm1Poi>/Lgals3<tm1Poi> PMID:18202191
- Lrig1: Lrig1<tm1a(EUCOMM)Wtsi>/Lrig1<tm1a(EUCOMM)Wtsi> PMID:24652767
- Lrrc19: Lrrc19<tm1Ryag>/Lrrc19<tm1Ryag> PMID:25026888
- Lta: Lta/Tnf<tm1Fda>/Lta/Tnf<tm1Fda> PMID:9130661; Lta/Tnf<tm1Fda>/Lta<+> PMID:9130661; Ltb/Tnf/Lta<tm1Dvk>/Ltb/Tnf/Lta<tm1Dvk> PMID:12446781; 1 more
- Ltb: Ltb<tm1Kpf>/Ltb<tm1Kpf> PMID:12446781; Ltb/Tnf/Lta<tm1Dvk>/Ltb/Tnf/Lta<tm1Dvk> PMID:12446781
- Ly96: Ly96<tm1Kmiy>/Ly96<tm1Kmiy> PMID:12055629
- Lyst: Lyst<bg-Btlr>/Lyst<bg-Btlr>
- Map2k3: Map2k3<tm1Flv>/Map2k3<tm1Flv> PMID:17723219
- Mapkapk2: Mapkapk2<tm1Mgl>/Mapkapk2<tm1Mgl> PMID:11971016
- Marco: Marco<tm1Ktry>/Marco<tm1Ktry> PMID:15263032
- Mir155: Mir155<tm1.1Brd>/Mir155<tm1.1Brd> PMID:17463290
- Mmp10 (matrix metallopeptidase 10): Mmp10<tm1Jkmg>/Mmp10<tm1Jkmg> PMID:17923522
- Mmp3 (matrix metallopeptidase 3): Mmp3<tm1Mrl>/Mmp3<tm1Mrl> PMID:15470062
- Mmp8: Mmp8<tm1Otin>/Mmp8<tm1Otin> PMID:15187163
- Morrbid: Morrbid<em1Flv>/Morrbid<em1Flv> PMID:27525555
- Mptx2: Mptx2<em1Yoxi>/Mptx2<em1Yoxi> PMID:35609377
- Mst1r: Mst1r<tm1Ber>/Mst1r<tm1Ber> PMID:9680329; Mst1r<tm1Sjd>/Mst1r<+> PMID:10225971
- Muc5b: Muc5b<tm1.2Evns>/Muc5b<tm1.2Evns> PMID:24317696
- Myd88: Myd88<poc>/Myd88<poc> PMID:16832055; Myd88<tm1Aki>/Myd88<tm1Aki> PMID:23334413
- Naip5: Naip5<Lgn1-s>/Naip5<Lgn1-s> PMID:1987055
- Ncf4: Ncf4<tm1Pth>/Ncf4<tm2Pth> PMID:16990793; Ncf4<tm2Pth>/Ncf4<tm2Pth> PMID:16880254
- Ncr1: Ncr1<noe>/Ncr1<noe> PMID:22267813
- Nfkb1: Nfkb1<tm1Brv>/Nfkb1<tm1Brv> PMID:9529315; Nfkb1<tm1Bal>/Nfkb1<tm1Bal> PMID:11160181; Nfkb1<tm1a(KOMP)Wtsi>/Nfkb1<tm1a(KOMP)Wtsi> PMID:24652767
- Nlrc4: Nlrc4<tm1Nnz>/Nlrc4<tm1Nnz> PMID:16984919
- Nos2: Nos2<tm1Lau>/Nos2<tm1Lau> PMID:16027239; Nos2<tm1Mrl>/Nos2<tm1Mrl> PMID:7538909
- Nos3: Nos3<tm1Plh>/Nos3<tm1Plh> PMID:11706934
- Nr1h2: Nr1h2<tm1Djm>/Nr1h2<tm1Djm> PMID:12524534
- Nr1h3: Nr1h3<tm1Djm>/Nr1h3<tm1Djm> PMID:12524534
- Oca2: Oca2<p-3Btlr>/Oca2<p-3Btlr>; Oca2<p-4Btlr>/Oca2<p-4Btlr>
- Olfm4: Olfm4<tm1Gpro>/Olfm4<tm1Gpro> PMID:20534456
- Padi4: Padi4<tm1.1Ywan>/Padi4<tm1.1Ywan> PMID:20733033
- Pdlim2: Pdlim2<tm1Gru>/Pdlim2<tm1Gru> PMID:15963787
- Pglyrp1: Pglyrp1<tm1Rdz>/Pglyrp1<tm1Rdz> PMID:12649138; Pglyrp1<tm1.1Lky>/Pglyrp1<tm1.1Lky>
- Pigr: Pigr<tm1Ohw>/Pigr<tm1Ohw> PMID:16569672
- Pik3cg: Pik3cg<tm1Wym>/Pik3cg<tm1Wym> PMID:10669418
- Pik3r1: Pik3r1<tm1Tka>/Pik3r1<tm1Tka> PMID:9888854
- Pla2g7: Pla2g7<tm1.1Mcap>/Pla2g7<tm1.1Mcap> PMID:20531249
- Plac8: Plac8<tm1Bhk>/Plac8<tm1Bhk> PMID:17404296
- Plaur: Plaur<tm1Mlg>/Plaur<tm1Mlg> PMID:11907112
- Pml: Pml<tm1Ppp>/Pml<tm1Ppp> PMID:9488655
- Pon2: Pon2<Gt(XE661)Byg>/Pon2<Gt(XE661)Byg> PMID:16891303
- Prf1: Prf1<tm1Sdz>/Prf1<tm1Sdz> PMID:17562770
- Prkce: Prkce<tm1Bsca>/Prkce<tm1Bsca> PMID:11696589
- Ptx3: Ptx3<tm1Mant>/Ptx3<tm1Mant> PMID:12432394
- Rac2: Rac2<tm1Mddw>/Rac2<tm1Mddw> PMID:10072071
- Rag2: Rag2<tm1Fwa>/Rag2<tm1Fwa> PMID:17082625
- Raph1: Raph1<tm1.2Fbg>/Raph1<tm1.2Fbg> PMID:27045955
- Rasa4 (RAS p21 protein activator 4): Rasa4<tm1Ywh>/Rasa4<tm1Ywh> PMID:16041389
- Rel (Rel proto-oncogene, NFKB subunit): Rel<tm1Brv>/Rel<tm1Brv> PMID:9529314
- Relb: Relb<tm1Brv>/Relb<tm1Brv> PMID:9164938
- Rhbdf2: Rhbdf2<tm1Mak>/Rhbdf2<tm1Mak> PMID:22246778
- Rif1: Rif1<Gt(XT0278)Wtsi>/Rif1<Gt(XT0278)Wtsi> PMID:23333305
- Rorc: Rorc<tm1Litt>/Rorc<tm1Litt> PMID:20226692
- Scd1: Scd1<flk>/Scd1<flk> PMID:16040962
- Sele: Sele<tm1Alb>/Sele<tm1Alb> PMID:9329976
- Selp: Selp<tm1Bay>/Selp<tm1Bay> PMID:9329976
- Serpinb1a: Serpinb1a<tm1.1Cben>/Serpinb1a<tm1.1Cben> PMID:17664292
- Serpine1: Serpine1<tm1Mlg>/Serpine1<tm1Mlg> PMID:17723219
- Setdb2: Setdb2<tm1Desr>/Setdb2<tm1Desr> PMID:25419628
- Sftpa1: Sftpa1<tm1Kor>/Sftpa1<tm1Kor> PMID:11237812; Sftpa1<tm1Kor>/Sftpa1<tm1Kor> PMID:17967856
- Sh3bp2: Sh3bp2<tm1.1Ics>/Sh3bp2<+> PMID:25705883
- Siglec1: Siglec1<tm1Croc>/Siglec1<tm1Croc> PMID:22851711
- Slamf6: Slamf6<tm1Dhow>/Slamf6<tm1Dhow> PMID:15879084
- Slamf8: Slamf8<tm1Mill>/Slamf8<tm1Mill> PMID:22593622
- Slc11a1: Slc11a1<tm1Mcg>/Slc11a1<tm1Mcg> PMID:7650477; Slc11a1<tm1Mcg>/Slc11a1<s> PMID:7650477; Slc11a1<s>/Slc11a1<s> PMID:12058254; 1 more
- Slc12a2: Slc12a2<em1Dlp>/Slc12a2<+> PMID:31655271; Slc12a2<em1Dlp>/Slc12a2<em1Dlp> PMID:31655271
- Slc29a3: Slc29a3<tm1Lex>/Slc29a3<tm1Lex> PMID:22174130
- Slfn2: Slfn2<m1Btlr>/Slfn2<m1Btlr> PMID:20190759
- Slpi: Slpi<tm1Ktak>/Slpi<tm1Ktak> PMID:18322212
- Smpd1: Smpd1<tm1Esc>/Smpd1<tm1Esc> PMID:12594290
- Snx8: Snx8<tm1Hbsh>/Snx8<tm1Hbsh> PMID:29180417
- Sp140: Sp140<em1Vnce>/Sp140<em1Vnce> PMID:34151776
- Spib: Spib<tm1Ksho>/Spib<tm1Ksho> PMID:22706340
- Spns2: Spns2<tm1a(KOMP)Wtsi>/Spns2<tm1a(KOMP)Wtsi> PMID:24652767
- Spp1: Spp1<Ric-s>/Spp1<+> PMID:415980
- Spta1: Spta1<sph-ha>/Spta1<sph-ha> PMID:8355480
- St6gal1 (beta galactoside alpha 2,6 sialyltransferase 1): St6gal1<tm1Jlau>/St6gal1<tm1Jlau> PMID:12672700
- Stard13 (StAR related lipid transfer domain containing 13): Stard13<tm1a(KOMP)Wtsi>/Stard13<tm1a(KOMP)Wtsi> PMID:24652767
- Stat1: Stat1<tm1Rds>/Stat1<tm1Rds> PMID:8608597; Stat1<tm1Dlv>/Stat1<tm1Dlv> PMID:14670297; Stat1<tm1Tdec>/Stat1<tm1Tdec> PMID:14670297; 1 more
- Stat4: Stat4<tm1Gru>/Stat4<tm1Gru> PMID:20693420; Stat4<ity14>/Stat4<ity14> PMID:24285835
- Stk38: Stk38<tm1Xen>/Stk38<tm1Xen> PMID:25981615
- Tcra: Tcra<tm1Mom>/Tcra<tm1Mom> PMID:12383644
- Tfpi2: Tfpi2<tm1Dgen>/Tfpi2<tm1Dgen> PMID:30254643
- Tgm6: Tgm6<em1Bge>/Tgm6<em1Bge> PMID:30287856
- Ticam1: Ticam1<tm1Aki>/Ticam1<tm1Aki> PMID:17312165
- Tirap: Tirap<tm1Medz>/Tirap<tm1Medz> PMID:15690042
- Tlr1: Tlr1<tm1Flv>/Tlr1<tm1Flv> PMID:12091878
- Tlr12: Tlr12<tm1Gho>/Tlr12<tm1Gho> PMID:15001781
- Tlr2 (toll-like receptor 2): Tlr2<tm1Aki>/Tlr2<tm1Aki> PMID:12091878; Tlr2<tm1Kir>/Tlr2<tm1Kir> PMID:11751980; Tlr2<tm1Kir>/Tlr2<tm1Kir> PMID:15690042; 1 more
- Tlr4: Tlr4<Lps-d>/Tlr4<Lps-d> PMID:1086804; Tlr4<lps-del>/Tlr4<lps-del> PMID:15039311; Tlr4<tm1Aki>/Tlr4<tm1Aki> PMID:10201887; 2 more
- Tlr5 (toll-like receptor 5): Tlr5<tm1Flv>/Tlr5<tm1Flv> PMID:16891416
- Tmem268: Tmem268<em1Cheyy>/Tmem268<em1Cheyy> PMID:38730209
- Tnf: Tnf<tm1Gkl>/Tnf<tm1Gkl> PMID:16983719; Tnf<tm1Ljo>/Tnf<tm1Ljo> PMID:12446781; Tnf<tm1Ljo>/Tnf<+> PMID:9223320; 11 more
- Tnfrsf1a: Tnfrsf1a<tm1Blt>/Tnfrsf1a<tm1Blt> PMID:8395024; Tnfrsf1a<tm1Imx>/Tnfrsf1a<tm1Imx> PMID:9551933
- Tnfrsf1b: Tnfrsf1b<tm1Mwm>/Tnfrsf1b<tm1Mwm> PMID:7990930
- Tnfsf12: Tnfsf12<tm1Ash>/Tnfsf12<tm1Ash> PMID:16325585
- Tom1l2: Tom1l2<Gt(XG909)Byg>/Tom1l2<Gt(XG909)Byg> PMID:18343975
- Tpsb2 (tryptase beta 2): Tpsb2<tm1(cre)Adch>/Tpsb2<tm1(cre)Adch> PMID:17456473
- Tradd: Tradd<tm1.1Mpa>/Tradd<tm1.1Mpa> PMID:18641654
- Trim38: Trim38<tm1(KOMP)Vlcg>/Trim38<tm1(KOMP)Vlcg> PMID:26392463
- Trim41: Trim41<tm1Caox>/Trim41<tm1Caox> PMID:33640899
- Trim8: Trim8<tm1Hbsh>/Trim8<tm1Hbsh> PMID:28747347
- Trp73: Trp73<tm1Fmc>/Trp73<tm1Fmc> PMID:10716451
- Trpm2 (transient receptor potential cation channel, subfamily M, member 2): Trpm2<tm1.1Alp>/Trpm2<tm1.1Alp> PMID:21709234
- Trpv2: Trpv2<tm1Mijc>/Trpv2<tm1Mijc> PMID:20118928
- Trpv3: Trpv3<Nh>/Trpv3<+> PMID:9250484
- Ubd: Ubd<tm1Smwe>/Ubd<tm1Smwe> PMID:16782901
- Umod: Umod<tm1Xrw>/Umod<tm1Xrw> PMID:14665435
- Unc93b1: Unc93b1<3d>/Unc93b1<3d> PMID:16415873
- Upk1a: Upk1a<em2Mgef>/Upk1a<em2Mgef> PMID:36042152
- Usp13: Usp13<em1Nmw>/Usp13<em1Nmw> PMID:31204278
- Usp18: Usp18<ity9>/Usp18<ity9> PMID:20693420; Usp18<ity9>/Usp18<tm1Dez> PMID:20693420
- Vsig4: Vsig4<tm1Gne>/Vsig4<tm1Gne> PMID:16530040
- Vwf: Vwf<tm1Wgr>/Vwf<tm1Wgr> PMID:18688020
- Yod1: Yod1<em1Smoc>/Yod1<em1Smoc> PMID:38789414
- Zfp292: Zfp292<em1Zfa>/Zfp292<em1Zfa> PMID:28319097
- Zg16: Zg16<tm1Lex>/Zg16<tm1Lex> PMID:27849619

Further genes annotated to more specific terms (24):
- Ifnar1 (interferon (alpha and beta) receptor 1)
- Marchf2 (membrane associated ring-CH-type finger 2)
- Cyrib (CYFIP related Rac1 interactor B)
- Hamp (hepcidin antimicrobial peptide)
- Ncoa3 (nuclear receptor coactivator 3)
- Pilra (paired immunoglobin-like type 2 receptor alpha)
- Cx3cr1 (C-X3-C motif chemokine receptor 1)
- Ifit2 (interferon-induced protein with tetratricopeptide repeats 2)
- Btk (Bruton agammaglobulinemia tyrosine kinase)
- C4b (complement C4B)
- Nfkbia (nuclear factor of kappa light polypeptide gene enhancer in B cells inhibitor, alpha)
- Apcs (amyloid P component, serum)
- Tbk1 (TANK-binding kinase 1)
- Il22 (interleukin 22)
- Lif (leukemia inhibitory factor)
- Copg1 (coatomer protein complex, subunit gamma 1)
- Msr1 (macrophage scavenger receptor 1)
- U90926 (cDNA sequence U90926)
- Tfeb (transcription factor EB)
- Pklr (pyruvate kinase liver and red blood cell)
- Nod2 (nucleotide-binding oligomerization domain containing 2)
- Mir146 (microRNA 146)
- Psmb10 (proteasome (prosome, macropain) subunit, beta type 10)
- Pias1 (protein inhibitor of activated STAT 1)

Phenotype: increased susceptibility to bacterial infection
greater likelihood that an organism will develop ill effects from a bacterial infection or from components of or toxins produced by bacteria
Identifier: MP:0002412
Synonyms: decreased resistance to bacterial infection
Parent terms: is a increased susceptibility to infection; is a abnormal susceptibility to bacterial infection
Child terms with annotated genes: increased susceptibility to bacterial infection induced morbidity/mortality (101)
